regulation of cell cycle (GO:0051726)
Danio rerio, FishEnrichr library GO Biological Process 2018

Set type: genes annotated to a Gene Ontology biological process

Genes (51):
- map4k4 (mitogen-activated protein kinase kinase kinase kinase 4)
- tp53 (tumor protein p53)
- pimr115 (Pim proto-oncogene, serine/threonine kinase, related 115)
- pimr128 (Pim proto-oncogene, serine/threonine kinase, related 128)
- pimr123 (Pim proto-oncogene, serine/threonine kinase, related 123)
- rb1 (retinoblastoma 1)
- gadd45gb
- ccni (cyclin I)
- pimr118 (Pim proto-oncogene, serine/threonine kinase, related 118)
- si:dkey-248f6
- pimr120 (Pim proto-oncogene, serine/threonine kinase, related 120)
- map4k2 (mitogen-activated protein kinase kinase kinase kinase 2)
- ccnf (cyclin F)
- si:dkey-93l1
- pimr95 (Pim proto-oncogene, serine/threonine kinase, related 95)
- si:dkey-81j8
- rps15a (ribosomal protein S15a)
- ccni2 (cyclin I family, member 2)
- adcyap1b (adenylate cyclase activating polypeptide 1b)
- skp2 (S-phase kinase-associated protein 2, E3 ubiquitin protein ligase)
- pimr124 (Pim proto-oncogene, serine/threonine kinase, related 124)
- pimr113 (Pim proto-oncogene, serine/threonine kinase, related 113)
- strada (STE20 related adaptor alpha)
- pimr129 (Pim proto-oncogene, serine/threonine kinase, related 129)
- rnf167 (ring finger protein 167)
- pimr139 (Pim proto-oncogene, serine/threonine kinase, related 139)
- pimr92 (Pim proto-oncogene, serine/threonine kinase, related 92)
- rpl7 (ribosomal protein L7)
- taok1b (TAO kinase 1b)
- adcyap1a (adenylate cyclase activating polypeptide 1a)
- nf1a (neurofibromin 1a)
- pimr127 (Pim proto-oncogene, serine/threonine kinase, related 127)
- pimr93 (Pim proto-oncogene, serine/threonine kinase, related 93)
- taok2b (TAO kinase 2b)
- pimr117 (Pim proto-oncogene, serine/threonine kinase, related 117)
- LOC795526 (serine/threonine-protein kinase pim-1-like)
- pimr112 (Pim proto-oncogene, serine/threonine kinase, related 112)
- trpm7 (transient receptor potential cation channel, subfamily M, member 7)
- taok1a (TAO kinase 1a)
- pimr119 (Pim proto-oncogene, serine/threonine kinase, related 119)
- junba (JunB proto-oncogene, AP-1 transcription factor subunit a)
- pimr110 (Pim proto-oncogene, serine/threonine kinase, related 110)
- oxsr1b (oxidative stress responsive kinase 1b)
- map4k5 (mitogen-activated protein kinase kinase kinase kinase 5)
- taok2a (TAO kinase 2a)
- taok3a (TAO kinase 3a)
- gadd45ga (growth arrest and DNA damage inducible gamma a)
- map4k6 (mitogen-activated protein kinase kinase kinase kinase 6)
- ccnj (cyclin J)
- pimr134 (Pim proto-oncogene, serine/threonine kinase, related 134)
- junbb (JunB proto-oncogene, AP-1 transcription factor subunit b)
